# SCH-23390

Organism: Homo sapiens
Source: Probes & Drugs

Targets (23):
- MEN1 (menin 1): biochemical pActivity 4.4
- HTR2A (5-hydroxytryptamine receptor 2A): biochemical pActivity 7.89
- GPR119 (G protein-coupled receptor 119): cellular pActivity 5.22
- GPR183 (G protein-coupled receptor 183): cellular pActivity 5.31
- ALOX15 (arachidonate 15-lipoxygenase): biochemical pActivity 4.8
- HSD17B10 (hydroxysteroid 17-beta dehydrogenase 10): biochemical pActivity 4.6
- ADRB2 (adrenoceptor beta 2): cellular pActivity 5.34
- CYP2D6 (cytochrome P450 family 2 subfamily D member 6 (gene/pseudogene)): biochemical pActivity 4.7
- HTR2B (5-hydroxytryptamine receptor 2B): biochemical pActivity 7.89
- HTR2C (5-hydroxytryptamine receptor 2C): biochemical pActivity 7.9
- DRD1 (dopamine receptor D1): antagonist; biochemical pActivity 9.0; cellular pActivity 8.68
- GLP1R (glucagon like peptide 1 receptor): cellular pActivity 5.29
- LEF: biochemical pActivity 4.9
- DRD2 (dopamine receptor D2): biochemical pActivity 6.02; cellular pActivity 6.6
- FFAR4 (free fatty acid receptor 4): cellular pActivity 5.31
- CYP1A2 (cytochrome P450 family 1 subfamily A member 2): biochemical pActivity 4.4
- SIGMAR1 (sigma receptor chaperone 1): biochemical pActivity 6.41
- TSHR (thyroid stimulating hormone receptor): biochemical pActivity 4.6
- CX3CR1 (C-X3-C motif chemokine receptor 1): cellular pActivity 5.42
- APLNR (apelin receptor): cellular pActivity 5.18
- KMT2A (lysine methyltransferase 2A): biochemical pActivity 4.4
- DRD5 (dopamine receptor D5): biochemical pActivity 8.96
- DRD3 (dopamine receptor D3): cellular pActivity 6.12
